Gene set: Anterior_pharynx
Species: Homo sapiens
Database: Enrichr library Jensen TISSUES
Set type: genes or proteins expressed in a tissue or cell type
Resource: http://tissues.jensenlab.org/

Genes (11):
- RER1 (retention in endoplasmic reticulum sorting receptor 1)
- APH1A (aph-1A gamma-secretase subunit)
- TMED10 (transmembrane p24 trafficking protein 10)
- PSENEN (presenilin enhancer, gamma-secretase subunit)
- APEH (acylaminoacyl-peptide hydrolase)
- NCSTN (nicastrin)
- GSAP (gamma-secretase activating protein)
- APH1B (aph-1B gamma-secretase subunit)
- PSEN2 (presenilin 2)
- NOTCH1 (notch receptor 1)
- HIGD1A (HIG1 hypoxia inducible domain family member 1A)
